L-valine:2-oxoglutarate transaminase activity
Saccharomyces cerevisiae S288C, Gene Ontology annotations

Catalysis of the reaction: L-valine + 2-oxoglutarate = 3-methyl-2-oxobutanoate + L-glutamate.

Identifier: GO:0052655
Synonyms: L-valine aminotransferase activity; L-valine-2-oxoglutarate transaminase activity
Parent terms: is a branched-chain-amino-acid:2-oxoglutarate transaminase activity
Aspect: molecular function
Evidence codes: IBA biological aspect of ancestor; IEA electronic annotation

Genes annotated directly (2):
- BAT1 (branched-chain-amino-acid transaminase BAT1): enables, IBA; IEA
- BAT2 (branched-chain-amino-acid transaminase BAT2): enables, IBA; IEA
